Organism: Mus musculus
Source: miEAA, miRPathDB GO Biological process mature

microRNAs (6):
mmu-miR-135b-5p, mmu-miR-1948-3p, mmu-miR-126a-5p, mmu-miR-3058-5p, mmu-miR-27a-5p, mmu-miR-135a-5p

microRNA set: regulation of neurogenesis
